# KEGG_N_GLYCAN_BIOSYNTHESIS

Organism: Homo sapiens
Source: MSigDB 2026.2.Hs, KEGG legacy pathways

N-Glycan biosynthesis. N-glycans or asparagine-linked glycans are major constituents of glycoproteins in eukaryotes. N-glycans are covalently attached to asparagine with the consensus sequence of Asn-X-Ser/Thr by an N-glycosidic bond, GlcNAc b1- Asn. Biosynthesis of N-glycans begins on the cytoplasmic face of the ER membrane with the transferase reaction of UDP-GlcNAc and the lipid-like precursor P-Dol (dolichol phosphate) to generate GlcNAc a1- PP-Dol. After sequential addition of monosaccharides by ALG glycosyltransferases, the N-glycan precursor is attached by the OST (oligosaccharyltransferase) complex to the polypeptide chain that is being synthesized and translocated through the ER membrane. The protein-bound N-glycan precursor is subsequently trimmed, extended, and modified in the ER and Golgi by a complex series of reactions catalyzed by membrane-bound glycosidases and glycosyltransferases. N-glycans thus synthesized are classified into three types: high-mannose type, complex type, and hybrid type. Defects in N-glycan biosynthesis lead to a variety of human diseases known as congenital disorders of glycosylation.

Members (46):
ALG1 ALG10 ALG10B ALG11 ALG12 ALG13 ALG14 ALG2 ALG3 ALG5 ALG6 ALG8 ALG9 B4GALT1 B4GALT2 B4GALT3 DAD1 DDOST DOLPP1 DPAGT1 DPM1 DPM2 DPM3 FUT8 GANAB
MAN1A1 MAN1A2 MAN1B1 MAN1C1 MAN2A1 MAN2A2 MGAT1 MGAT2 MGAT3 MGAT4A MGAT4B MGAT5 MGAT5B MOGS RFT1 RPN1 RPN2 ST6GAL1 STT3A STT3B TUSC3

Exact source: hsa00510
